Organism: Canis lupus familiaris
Source: Gene Ontology annotations
Aspect: biological process
Evidence codes: IEA electronic annotation

Genes annotated directly: involved in, IEA (8):
ISL1, NOTCH2, GATA4, HEY2, TGFB2, TBX20, ZFPM1, BMPR2

Further genes annotated to more specific terms (2):
- ACVR1 (activin A receptor type 1)
- SOX4 (SRY-box transcription factor 4)

GO term: atrial septum morphogenesis
The developmental process in which atrial septum is generated and organized. The atrial septum separates the upper chambers (the atria) of the heart from one another.
Identifier: GO:0060413
Synonyms: interatrial septum morphogenesis
Parent terms: is a cardiac septum morphogenesis; part of cardiac atrium morphogenesis; part of atrial septum development
Child terms with annotated genes: atrial septum primum morphogenesis (4); atrial septum secundum morphogenesis (1)
